DRG1
Homo sapiens, miEAA, NPInter mature

microRNAs (3):
hsa-miR-605-5p hsa-miR-615-3p hsa-miR-455-3p
